# Jaw Abnormalities

Organism: Homo sapiens
Source: Rat Genome Database disease ontology annotations
Further genes annotated only to more specific terms: 499
Evidence codes: EXP inferred from experiment

Congenital absence of or defects in structures of the jaw.

Genes annotated directly (5):
- OTX2 (orthodenticle homeobox 2): EXP from CTD PMID:12183386
- PCSK5 (proprotein convertase subtilisin/kexin type 5): EXP from CTD PMID:18519639
- POLD1 (DNA polymerase delta 1, catalytic subunit): EXP from CTD PMID:23770608
- SMO (smoothened, frizzled class receptor): EXP from CTD PMID:16580747
- TWSG1 (twisted gastrulation BMP signaling modulator 1): EXP from CTD PMID:15013800

Identifier: DOID:9000066
Synonyms: Jaw Abnormality
Parent terms: is a Jaw Diseases; is a Maxillofacial Abnormalities
Child terms with annotated genes: orofacial cleft (283); agnathia-otocephaly complex (3); cleft palate-lateral synechia syndrome (1); gnathodiaphyseal dysplasia (1); Weissenbacher-Zweymuller syndrome (19); jaw-winking syndrome (2); cleft palate (212); Retrognathia (122); Prognathism (1); Mandibular Hypoplasia, Deafness, Progeroid Features, and Lipodystrophy Syndrome (1); Impaired intellectual development, anterior maxillary protrusion, and strabismus (1); Micrognathism (200)
